Disease: low molecular weight proteinuria with hypercalciuric nephrocalcinosis
Species: Caenorhabditis elegans
Database: Alliance of Genome Resources disease annotations
Description: A Dent disease characterized by elevated levels of low molecular weight proteins in the urine, hypercalciuria, and nephrocalcinosis that has material basis in hemizygous or homozygous mutation in the CLCN5 gene on chromosome Xp11.22.
Identifier: DOID:0111815
Synonyms: low molecular weight proteinuria with hypercalciuria and nephrocalcinosis
Parent terms: is a Dent disease; is a nephrocalcinosis; is a Hypercalciuria
Evidence codes: IEA electronic annotation

Associated genes (1):
- clh-5 (Chloride channel protein): implicated via orthology, IEA based on CLCN5 (Hsa), ClC-c (Dme)
